Set: PMC3175442__F4
Species: Homo sapiens
Database: Harmonizome dataset PFOCR Pathway Figure Associations 2023
Description: Map of cytoskeleton remodeling pathway (Genego Metacore, fragment) overlapped with quantile-normalized estimations of protein abundance (Pathway Figure Optical Character Recognition, )
Study: PMC3175442
Link: https://pfocr.wikipathways.org/figures/PMC3175442__F4.html
Set type: pathway

Genes (8):
CAT GRB2 GSK3B HRAS ILK LIMK1 LIMK2 MAPK1
